# Ctdp1 (CTD phosphatase subunit 1)

Organism: Mus musculus
Source: RegNetwork

Targets (31):
- Supt4a (SPT4A, DSIF elongation factor subunit)
- Polr2j (polymerase (RNA) II (DNA directed) polypeptide J)
- Polr2i (polymerase (RNA) II (DNA directed) polypeptide I)
- Polr2d (polymerase (RNA) II (DNA directed) polypeptide D)
- Nelfb (negative elongation factor complex member B)
- Gtf2h4 (general transcription factor II H, polypeptide 4)
- Cdk7 (cyclin dependent kinase 7)
- Polr2k (polymerase (RNA) II (DNA directed) polypeptide K)
- Ccnh (cyclin H)
- Ercc2 (excision repair cross-complementing rodent repair deficiency, complementation group 2)
- Eloa (elongin A)
- Ell (elongation factor RNA polymerase II)
- Eloc (elongin C)
- Tcea1 (transcription elongation factor A (SII) 1)
- Polr2h (polymerase (RNA) II (DNA directed) polypeptide H)
- Mnat1 (menage a trois 1)
- Gtf2f2 (general transcription factor IIF, polypeptide 2)
- Nelfe (negative elongation factor complex member E, Rdbp)
- Gtf2f1 (general transcription factor IIF, polypeptide 1)
- Polr2b (polymerase (RNA) II (DNA directed) polypeptide B)
- Polr2e (polymerase (RNA) II (DNA directed) polypeptide E)
- Gtf2h3 (general transcription factor IIH, polypeptide 3)
- Ccnt1 (cyclin T1)
- Polr2l (polymerase (RNA) II (DNA directed) polypeptide L)
- Polr2f (polymerase (RNA) II (DNA directed) polypeptide F)
- Ercc3 (excision repair cross-complementing rodent repair deficiency, complementation group 3)
- Ncbp2 (nuclear cap binding protein subunit 2)
- Ncbp1 (nuclear cap binding protein subunit 1)
- Elob (elongin B)
- Supt5 (suppressor of Ty 5, DSIF elongation factor subunit)
- Polr2g (polymerase (RNA) II (DNA directed) polypeptide G)
